# histone H3K9 acetyltransferase activity

Organism: Schizosaccharomyces pombe
Source: Gene Ontology annotations
Aspect: molecular function
Evidence codes: IDA direct assay; IMP mutant phenotype

Catalysis of the reaction: acetyl-CoA + histone H3 L-lysine (position 9) = CoA + histone H3 N6-acetyl-L-lysine (position 9).

Genes annotated directly (1):
- gcn5 (SAGA complex histone acetyltransferase catalytic subunit Gcn5): enables, IMP (part of negative regulation of protein neddylation) PMID:19056896; IDA (happens during mitotic G1 phase; part of positive regulation of G1/S transition of mitotic cell cycle) PMID:31260531

Identifier: GO:0043992
Synonyms: histone acetylase activity (H3-K9 specific); histone acetyltransferase activity (H3-K9 specific); histone H3-K9 acetyltransferase activity; histone lysine N-acetyltransferase activity (H3-K9 specific)
Parent terms: is a histone H3 acetyltransferase activity
